tRNA export from nucleus
Homo sapiens, miEAA, miRPathDB GO Biological process mature

microRNAs (9):
hsa-miR-106b-3p, hsa-miR-125b-5p, hsa-miR-15b-5p, hsa-miR-16-5p, hsa-miR-324-5p, hsa-miR-34a-3p, hsa-miR-423-3p, hsa-miR-5007-3p, hsa-miR-652-3p
